# T-cell acute lymphoblastic leukemia

Organism: Mus musculus
Source: Alliance of Genome Resources disease annotations
Evidence codes: IEA electronic annotation; TAS traceable author statement

An acute lymphoblastic leukemia that is characterized by too many T-cell lymphoblasts found in the bone marrow and blood.

Associated genes (27):
- Akr1c12 (aldo-keto reductase family 1, member C12): implicated via orthology, IEA based on AKR1C3 (Hsa)
- Akr1c13 (aldo-keto reductase family 1, member C13): implicated via orthology, IEA based on AKR1C3 (Hsa)
- Akr1c14 (aldo-keto reductase family 1, member C14): implicated via orthology, IEA based on AKR1C3 (Hsa)
- Akr1c18 (aldo-keto reductase family 1, member C18): implicated via orthology, IEA based on AKR1C3 (Hsa)
- Akr1c19 (aldo-keto reductase family 1, member C19): implicated via orthology, IEA based on AKR1C3 (Hsa)
- Akr1c20 (aldo-keto reductase family 1, member C20): implicated via orthology, IEA based on AKR1C3 (Hsa)
- Akr1c21 (aldo-keto reductase family 1, member C21): implicated via orthology, IEA based on AKR1C3 (Hsa)
- Akr1c6 (aldo-keto reductase family 1, member C6): implicated via orthology, IEA based on AKR1C3 (Hsa)
- Akr1cl (aldo-keto reductase family 1, member C-like): implicated via orthology, IEA based on AKR1C3 (Hsa)
- Card11 (caspase recruitment domain family, member 11): marker via orthology, IEA based on CARD11 (Hsa)
- Cdkn2a (cyclin dependent kinase inhibitor 2A): implicated via orthology, IEA based on CDKN2A (Hsa)
- Cdkn2b (cyclin dependent kinase inhibitor 2B): implicated via orthology, IEA based on CDKN2A (Hsa)
- Cxcr4 (C-X-C motif chemokine receptor 4): implicated via orthology, IEA based on CXCR4 (Hsa)
- Dnmt3a (DNA methyltransferase 3A): implicated via orthology, IEA based on DNMT3A (Hsa)
- Hmga1 (high mobility group AT-hook 1): implicated, TAS (Tg(H2-K-Hmga1)#Lmsr) PMID:15150086
- Jak1 (Janus kinase 1): implicated via orthology, IEA based on JAK1 (Hsa)
- Jak3 (Janus kinase 3): implicated via orthology, IEA based on JAK3 (Hsa)
- Lyl1 (lymphoblastomic leukemia 1): implicated via orthology, IEA based on LYL1 (Hsa)
- Nbn (nibrin): implicated, TAS PMID:31285322
- Nup98 (nucleoporin 98): implicated via orthology, IEA based on NUP98 (Hsa)
- Pdgfra (platelet derived growth factor receptor, alpha polypeptide): implicated via orthology, IEA based on PDGFRA (Hsa)
- Phf6 (PHD finger protein 6): implicated via orthology, IEA based on phf6 (Dre)
- Rpl10 (ribosomal protein L10): implicated via orthology, IEA based on RPL10 (Sce)
- Rpl10l (ribosomal protein L10-like): implicated via orthology, IEA based on RPL10 (Sce)
- Rpl11 (ribosomal protein L11): implicated via orthology, IEA based on RPL11 (Hsa)
- Rpl5 (ribosomal protein L5): implicated via orthology, IEA based on RPL5 (Hsa)
- Tcl1 (T cell lymphoma breakpoint 1): marker via orthology, IEA based on TCL1A (Hsa)

Further genes annotated to more specific terms (17):
Cd163, Cd274, Cd68, Cd80, Cd86, Cntn2, Fas, Foxp3, Il10, Il5, Il6, Myb, Notch1, Tal2, Tlx1, Trp53, Zeb2

Identifier: DOID:5603
Synonyms: acute T-cell leukemia; acute T-cell leukemias; acute T-lymphocytic leukemia; acute T-lymphocytic leukemias; Early T cell progenitor acute lymphoblastic leukemia; MYB-RELATED CONDITION
Parent terms: is a T-cell non-Hodgkin lymphoma; is a acute lymphoblastic leukemia
Child terms with annotated genes: adult T-cell leukemia/lymphoma (16); T-cell prolymphocytic leukemia (1); T-cell adult acute lymphocytic leukemia (2)
